Disease: immunodeficiency 132B
Species: Danio rerio
Database: Alliance of Genome Resources disease annotations
Description: A primary immunodeficiency disease that is characterized by recurrent upper and lower respiratory infections caused by various pathogens beginning in childhood, B-cell lymphoid hyperplasia, and dysregulation of T-cell subsets and function and that has material basis in heterozygous loss-of-function mutation in the TRAF3 gene on chromosome 14q32.
Identifier: DOID:0061097
Synonyms: IMD132B
Parent terms: is a autosomal dominant disease; is a primary immunodeficiency disease
Evidence codes: IEA electronic annotation

Associated genes (1):
- traf3 (TNF receptor-associated factor 3): implicated via orthology, IEA based on TRAF3 (Hsa)
